Organism: Mus musculus
Source: Mouse Genome Informatics, Mammalian Phenotype annotations of single-gene genotypes

Genes whose perturbation gives this phenotype (11):
- Kalrn (kalirin, RhoGEF kinase): Kalrn<tm2.1Npl>/Kalrn<tm2.1Npl> PMID:23116210
- Slc6a3 (solute carrier family 6 (neurotransmitter transporter, dopamine), member 3): Slc6a3<tm1Mca>/Slc6a3<tm1Mca> PMID:9247269
- Prl (prolactin): Prl<tm1Hmn>/Prl<tm1Hmn> PMID:9724019
- Gsx1 (GS homeobox 1): Gsx1<tm1Ssp>/Gsx1<tm1Ssp> PMID:8631293
- Gal (galanin and GMAP prepropeptide): Gal<tm1Wyn>/Gal<tm1Wyn> PMID:9770544; Gal<tm1Wyn>/Gal<tm1Wyn> PMID:12845222
- Npffr1 (neuropeptide FF receptor 1): Npffr1<tm1Lex>/Npffr1<tm1Lex> PMID:24823392
- Rasgrf1 (RAS protein-specific guanine nucleotide-releasing factor 1): Rasgrf1<tm1Toc>/Rasgrf1<+> PMID:9603515
- Arnt2 (aryl hydrocarbon receptor nuclear translocator 2): Arnt2<tm1Yfk>/Arnt2<tm1Yfk> PMID:11318878
- Gk (glycerol kinase): Gk<tm1Wjc>/Y PMID:9302256
- Egr1 (early growth response 1): Egr1<tm1Pch>/Egr1<tm1Pch> PMID:9440815
- Otx1 (orthodenticle homeobox 1): Otx1<tm1Asim>/Otx1<tm1Asim> PMID:9477321

Further genes annotated to more specific terms (4):
- Prop1 (paired like homeodomain factor 1)
- Apoe (apolipoprotein E)
- Sytl4 (synaptotagmin-like 4)
- Mirc33

Phenotype: abnormal pituitary secretion
anomaly in the production and/or release of biologically active substances from pituitary tissue
Identifier: MP:0001746
Parent terms: is a abnormal pituitary gland physiology
Child terms with annotated genes: hyperpituitarism (1); hypopituitarism (4); acromegaly (1)
